brain disease
Xenopus laevis, Alliance of Genome Resources disease annotations

A central nervous system disease that is located in the brain.

Identifier: DOID:936
Synonyms: brain diseases; brain disorder; brain disorders; central nervous system intracranial disorders; encephalon disease; encephalon diseases
Parent terms: is a central nervous system disease
Child terms with annotated genes: Athabaskan brainstem dysgenesis syndrome (2); diabetic encephalopathy (2); congenital disorder of deglycosylation 2 (1); immunodeficiency 90 (2); complex cortical dysplasia with other brain malformations (316); infantile cerebral and cerebellar atrophy with postnatal progressive microcephaly (1); brain compression (2); alveolar echinococcosis (3); hepatic encephalopathy (7); cerebral degeneration (151); cystic echinococcosis (2); disease of mental health (2445); epilepsy (545); hypothalamic disease (115); encephalomalacia (2); cerebellar disease (308); brain edema (16); movement disease (712); prion disease (24); cerebrovascular disease (426); basal ganglia disease (427); Brain Injuries (4); Pseudo-TORCH Syndrome (2); Leukoencephalopathies (266); Brain Hypoxia (1); Metabolic Brain Diseases (293); Brain Neoplasms (384); Headache Disorders (38); Central Auditory Diseases (9); Chronic Brain Damage (13); intracranial hypertension (6); encephalitis (22)
Further genes annotated only to more specific terms: 3996
Evidence codes: IEA electronic annotation

Associated genes (80):
- il10.S (interleukin 10 S homeolog): marker via orthology, IEA based on IL10 (Hsa)
- ranbp2.S (RAN binding protein 2 S homeolog): implicated via orthology, IEA based on RANBP2 (Hsa)
- mgmt.S (O-6-methylguanine-DNA methyltransferase S homeolog): implicated via orthology, IEA based on MGMT (Hsa)
- akt1.L (AKT serine/threonine kinase 1 L homeolog): marker via orthology, IEA based on AKT1 (Hsa)
- ucp2.S (uncoupling protein 2 (mitochondrial, proton carrier) S homeolog): implicated via orthology, IEA based on UCP2 (Hsa)
- crp.L (C-reactive protein, pentraxin-related L homeolog): marker via orthology, IEA based on CRP (Hsa)
- hnrnpr.S (heterogeneous nuclear ribonucleoprotein R S homeolog): implicated via orthology, IEA based on HNRNPR (Hsa)
- slc6a4.S (solute carrier family 6 (neurotransmitter transporter), member 4 S homeolog): marker via orthology, IEA based on SLC6A4 (Hsa)
- mgmt.L (O-6-methylguanine-DNA methyltransferase L homeolog): implicated via orthology, IEA based on MGMT (Hsa)
- crp.2.L (C-reactive protein, pentraxin-related, gene 2 L homeolog): marker via orthology, IEA based on CRP (Hsa)
- slc6a4.L (solute carrier family 6 (neurotransmitter transporter), member 4 L homeolog): marker via orthology, IEA based on SLC6A4 (Hsa)
- f2.S (coagulation factor II, thrombin S homeolog): implicated via orthology, IEA based on F2 (Hsa)
- tardbp.S (TAR DNA binding protein S homeolog): marker via orthology, IEA based on TARDBP (Hsa)
- dbr1.S (debranching RNA lariats 1 S homeolog): implicated via orthology, IEA based on DBR1 (Hsa)
- clcn2.S (chloride voltage-gated channel 2 S homeolog): implicated via orthology, IEA based on CLCN2 (Hsa)
- ppp2r2b.L (protein phosphatase 2 regulatory subunit B, beta L homeolog): implicated via orthology, IEA based on PPP2R2B (Hsa)
- bscl2.L (Berardinelli-Seip congenital lipodystrophy 2 (seipin) L homeolog): implicated via orthology, IEA based on BSCL2 (Hsa)
- nefl.L (neurofilament light chain L homeolog): marker via orthology, IEA based on NEFL (Hsa)
- nppb.S (natriuretic peptide B S homeolog): marker via orthology, IEA based on NPPB (Hsa)
- dbr1.L (debranching RNA lariats 1 L homeolog): implicated via orthology, IEA based on DBR1 (Hsa)
- slc6a4l.S (solute carrier family 6 (neurotransmitter transporter), member 4 like S homeolog): marker via orthology, IEA based on SLC6A4 (Hsa)
- bdnf.L (brain-derived neurotrophic factor L homeolog): marker via orthology, IEA based on BDNF (Hsa)
- ppp1r21.L (protein phosphatase 1 regulatory subunit 21 L homeolog): implicated via orthology, IEA based on PPP1R21 (Hsa)
- epha4.L (EPH receptor A4 L homeolog): marker via orthology, IEA based on EPHA4 (Hsa)
- app.L (amyloid beta precursor protein L homeolog): marker via orthology, IEA based on APP (Hsa)
- exosc5.S (exosome component 5 S homeolog): implicated via orthology, IEA based on EXOSC5 (Hsa)
- ranbp2.L (RAN binding protein 2 L homeolog): implicated via orthology, IEA based on RANBP2 (Hsa)
- pde2a.S (phosphodiesterase 2A S homeolog): implicated via orthology, IEA based on PDE2A (Hsa)
- ppp1r21.S (protein phosphatase 1 regulatory subunit 21 S homeolog): implicated via orthology, IEA based on PPP1R21 (Hsa)
- pde2a.L (phosphodiesterase 2A L homeolog): implicated via orthology, IEA based on PDE2A (Hsa)
- ppp2r2b.S (protein phosphatase 2 regulatory subunit B, beta S homeolog): implicated via orthology, IEA based on PPP2R2B (Hsa)
- apoe.S (apolipoprotein E S homeolog): implicated via orthology, IEA based on APOE (Hsa)
- kars1.S (lysyl-tRNA synthetase 1 S homeolog): implicated via orthology, IEA based on KARS1 (Hsa)
- hnrnpr.L (heterogeneous nuclear ribonucleoprotein R L homeolog): implicated via orthology, IEA based on HNRNPR (Hsa)
- f2.L (coagulation factor II, thrombin L homeolog): implicated via orthology, IEA based on F2 (Hsa)
- bscl2.S (Berardinelli-Seip congenital lipodystrophy 2 (seipin) S homeolog): implicated via orthology, IEA based on BSCL2 (Hsa)
- tbk1.L (TANK binding kinase 1 L homeolog): implicated via orthology, IEA based on TBK1 (Hsa)
- app.S (amyloid beta precursor protein S homeolog): marker via orthology, IEA based on APP (Hsa)
- kat5.L (K(lysine) acetyltransferase 5 L homeolog): implicated via orthology, IEA based on KAT5 (Hsa)
- clcn3.S (chloride channel, voltage-sensitive 3 S homeolog): implicated via orthology, IEA based on CLCN3 (Hsa)
- ambp.L (alpha-1-microglobulin/bikunin precursor L homeolog): marker via orthology, IEA based on AMBP (Hsa)
- tbk1.S (TANK binding kinase 1 S homeolog): implicated via orthology, IEA based on TBK1 (Hsa)
- myrf.S (myelin regulatory factor S homeolog): implicated via orthology, IEA based on MYRF (Hsa)
- nppb.L (natriuretic peptide B L homeolog): marker via orthology, IEA based on NPPB (Hsa)
- cpt2.L (carnitine palmitoyltransferase 2 L homeolog): implicated via orthology, IEA based on CPT2 (Hsa)
- ptgs1.S (prostaglandin-endoperoxide synthase 1 S homeolog): marker via orthology, IEA based on PTGS1 (Hsa)
- myrf.L (myelin regulatory factor L homeolog): implicated via orthology, IEA based on MYRF (Hsa)
- epo.S (erythropoietin S homeolog): implicated via orthology, IEA based on EPO (Hsa)
- nefh.L (neurofilament heavy chain L homeolog): marker via orthology, IEA based on NEFH (Hsa)
- igf1.L (insulin like growth factor 1 L homeolog): implicated via orthology, IEA based on IGF1 (Hsa)
- crp.4.L (C-reactive protein, pentraxin-related, gene 4 L homeolog): marker via orthology, IEA based on CRP (Hsa)
- tardbp.L (TAR DNA binding protein L homeolog): marker via orthology, IEA based on TARDBP (Hsa)
- drosha.S (drosha ribonuclease type III S homeolog): implicated via orthology, IEA based on DROSHA (Hsa)
- unc93b1.L (unc-93 homolog B1, TLR signaling regulator L homeolog): implicated via orthology, IEA based on UNC93B1 (Hsa)
- clcn2.L (chloride voltage-gated channel 2 L homeolog): implicated via orthology, IEA based on CLCN2 (Hsa)
- nefh.S (neurofilament heavy chain S homeolog): marker via orthology, IEA based on NEFH (Hsa)
- epha4.S (EPH receptor A4 S homeolog): marker via orthology, IEA based on EPHA4 (Hsa)
- serpinf1.L (serpin peptidase inhibitor, clade F (alpha-2 antiplasmin, pigment epithelium derived factor), member 1 L homeolog): implicated via orthology, IEA based on SERPINF1 (Hsa)
- csf3.L (colony stimulating factor 3 L homeolog): implicated via orthology, IEA based on CSF3 (Hsa)
- apoe.L (apolipoprotein E L homeolog): implicated via orthology, IEA based on APOE (Hsa)
- clcn3.L (chloride channel, voltage-sensitive 3 L homeolog): implicated via orthology, IEA based on CLCN3 (Hsa)
- igf1.S (insulin like growth factor 1 S homeolog): implicated via orthology, IEA based on IGF1 (Hsa)
- drosha.L (drosha ribonuclease type III L homeolog): implicated via orthology, IEA based on DROSHA (Hsa)
- nup214.L (nucleoporin 214 L homeolog): implicated via orthology, IEA based on NUP214 (Hsa)
- bdnf.S (brain-derived neurotrophic factor S homeolog): marker via orthology, IEA based on BDNF (Hsa)
- pms2.L (PMS1 homolog 2, mismatch repair system component L homeolog): implicated via orthology, IEA based on PMS2 (Hsa)
- trappc2l.L (trafficking protein particle complex subunit 2L L homeolog): implicated via orthology, IEA based on TRAPPC2L (Hsa)
- eif2ak1.L (eukaryotic translation initiation factor 2 alpha kinase 1 L homeolog): implicated via orthology, IEA based on EIF2AK1 (Hsa)
- akt1.S (AKT serine/threonine kinase 1 S homeolog): marker via orthology, IEA based on AKT1 (Hsa)
- crp.2.S (C-reactive protein, pentraxin-related, gene 2 S homeolog): marker via orthology, IEA based on CRP (Hsa)
- csf3.S (colony stimulating factor 3 S homeolog): implicated via orthology, IEA based on CSF3 (Hsa)
- prf1.L (perforin 1 L homeolog): marker via orthology, IEA based on PRF1 (Hsa)
- ucp2.L (uncoupling protein 2 (mitochondrial, proton carrier) L homeolog): implicated via orthology, IEA based on UCP2 (Hsa)
- il10.L (interleukin 10 L homeolog): marker via orthology, IEA based on IL10 (Hsa)
- cpt2.S (carnitine palmitoyltransferase 2 S homeolog): implicated via orthology, IEA based on CPT2 (Hsa)
- nefl.S (neurofilament light chain S homeolog): marker via orthology, IEA based on NEFL (Hsa)
- slc6a4l.L (solute carrier family 6 (neurotransmitter transporter), member 4 like L homeolog): marker via orthology, IEA based on SLC6A4 (Hsa)
- exosc5.L (exosome component 5 L homeolog): implicated via orthology, IEA based on EXOSC5 (Hsa)
- kars1.L (lysyl-tRNA synthetase 1 L homeolog): implicated via orthology, IEA based on KARS1 (Hsa)
- epo.L (erythropoietin L homeolog): implicated via orthology, IEA based on EPO (Hsa)
